microRNA set: ZNF598
Species: Homo sapiens
Database: miEAA, miRTarBase mature

microRNAs (50):
- hsa-miR-6808-3p
- hsa-miR-548f-5p
- hsa-miR-548aw
- hsa-miR-527
- hsa-miR-6821-3p
- hsa-miR-548g-5p
- hsa-miR-6853-5p
- hsa-miR-34a-5p
- hsa-miR-4772-5p
- hsa-miR-664a-5p
- hsa-miR-367-3p
- hsa-miR-4709-3p
- hsa-miR-335-5p
- hsa-miR-548aj-5p
- hsa-miR-1972
- hsa-miR-1468-3p
- hsa-miR-331-3p
- hsa-miR-3606-3p
- hsa-miR-6790-3p
- hsa-miR-4699-5p
- hsa-miR-769-3p
- hsa-miR-4650-5p
- hsa-miR-6821-5p
- hsa-miR-6504-5p
- hsa-miR-4252
- hsa-miR-16-5p
- hsa-miR-3064-5p
- hsa-miR-513c-3p
- hsa-miR-92b-3p
- hsa-miR-744-5p
- hsa-miR-4717-5p
- hsa-miR-7973
- hsa-miR-577
- hsa-miR-92a-3p
- hsa-miR-20a-5p
- hsa-miR-4794
- hsa-miR-548x-5p
- hsa-miR-548av-3p
- hsa-miR-149-5p
- hsa-miR-513a-3p
- hsa-miR-25-3p
- hsa-miR-548g-3p
- hsa-miR-106a-5p
- hsa-miR-17-5p
- hsa-miR-363-3p
- hsa-miR-3119
- hsa-miR-32-5p
- hsa-miR-518a-5p
- hsa-miR-106b-5p
- hsa-miR-5681b
